Organism: Homo sapiens
Source: Enrichr library Rummagene signatures
Set type: gene sets mined from supplementary tables of open-access papers
Resource: https://rummagene.com/

Labelled up (53):
ADRA1D ARRB2 BOK CAMK2D CBX6 CDC42BPA CEBPB CHRM2 CTNND2 CX3CL1 CXCR4 DLGAP4 EGR1 FEZ2 FGFR1 FOS GJA1 GRIA3 GRID2 GRIN3A HTR7 IGFBP3 ITPR1 JAK2 KCNB1
KCND2 KCND3 KCNF1 KCNJ4 KCNS1 MAP1B MAPK9 MPRIP NF1 NPTX2 NR4A1 NR4A3 NXPH4 OPRL1 PIK3R1 PNCK RAB1B RAB1C RB1 RNF112 SLC32A1 SNAP23 SNAP25 STX5 SVOP
TAC1 VGF WDR74

Set: PMC2258187-gb-2007-8-11-r247-S1.xls-Terao 2006-HUMAN ORTHOLOG OF RAT CORTEX SD UP GENE
Study: PMC2258187
